intermediate filament-based process
Canis lupus familiaris, Gene Ontology annotations

Any cellular process that depends upon or alters the intermediate filament cytoskeleton, that part of the cytoskeleton comprising intermediate filaments and their associated proteins.

Identifier: GO:0045103
Parent terms: is a cellular process
Child terms with annotated genes: intermediate filament cytoskeleton organization (72)
Aspect: biological process
Evidence codes: IBA biological aspect of ancestor; IEA electronic annotation

Genes annotated directly (1):
- SYNC (syncoilin, intermediate filament protein): involved in, IBA; IEA

Further genes annotated to more specific terms (72):
GFAP MACF1 KRT10 KRT2 INA KRT23 KRT24 KRT86 KRT37 KRT75 KRT25 KRT28 KLHL24 KRT3 TOR1A DSP KRT39 BFSP2 KRT12 KRT127 PKP1 TCHH EVPL KRT31 PLEC
SACK1H KRT9 KRT14 BBLN KRT85 KRT36 DES AGFG2 AGFG1 KRT20 NEFH LOC100683250 KRT27 KRT82 KRT81 KRT73 LOC607206 KRT76 KRT88 KRT83 ATF2 KRT1 PPL KRT77 KRT18
DST SYNM PRPH KRT84 KRT33B PKP2 VIM A0A8I3PND8 KRT74 KRT38 A0A8I3PBH5 NEFM KRT34 KRT72 KRT26 KRT41 KRT40 KRT32 KRT78 KRT35 KRT80 NEFL
